bitter taste receptor activity
Bos taurus, Gene Ontology annotations

Combining with soluble bitter compounds to initiate a change in cell activity. These receptors are responsible for the sense of bitter taste.

Identifier: GO:0033038
Parent terms: is a taste receptor activity
Aspect: molecular function
Evidence codes: IBA biological aspect of ancestor; IEA electronic annotation

Genes annotated directly: enables, IEA; IBA (11):
- A0A3Q1LRA2
- A0A3Q1ML22
- LOC782957 (taste receptor, type 2, member 46)
- T2R12 (bitter taste receptor Bota-T2R12)
- TAS2R1 (taste 2 receptor member 1)
- TAS2R16 (taste 2 receptor member 16)
- TAS2R39 (taste 2 receptor member 39)
- TAS2R4 (taste 2 receptor member 4)
- TAS2R46 (taste receptor, type 2, member 46)
- TAS2R7 (taste 2 receptor member 7)
- TAS2R8 (taste 2 receptor member 8)

Genes annotated directly: enables, IEA (7):
- BOTA-T2R10B (bitter taste receptor T2R10B)
- T2R10C (bitter taste receptor Bota-T2R10C)
- T2R65A (bitter taste receptor Bota-T2R65A)
- TAS2R10 (taste receptor, type 2, member 10)
- TAS2R38 (taste 2 receptor member 38)
- TAS2R42 (taste receptor, type 2, member 42)
- TAS2R60 (taste 2 receptor member 60)
